Endothelial cells, Trachea
Mus musculus, singleCellBase

Papers: Single-cell transcriptomics of 20 Mouse organs creates a Tabula Muris
Tissue: Trachea

Markers, PMID 30283141 (1):
- Pecam1 (platelet/endothelial cell adhesion molecule 1)
